# porphyrin-containing compound biosynthetic process

Organism: Homo sapiens
Source: Harmonizome dataset GO Biological Process Annotations 2015
Set type: biological process

The chemical reactions and pathways resulting in the formation of any member of a large group of derivatives or analogs of porphyrin. Porphyrin consists of a ring of four pyrrole nuclei linked each to the next at their alpha positions through a methine group. (Gene Ontology, GO_0006779)

Genes (27):
SPTB IBA57 NFE2L1 ANK1 ALAD UROD TMEM14C RSAD1 COX10 SUCLA2 PPOX SLC11A2 ALAS2 ATP5IF1 COX15 ABCB6 SLC25A39 HMBS UROS SLC25A38 FECH TSPO CPOX IREB2 SPTA1
FXN ALAS1

Link: http://amigo.geneontology.org/amigo/term/GO:0006779
